Organism: Danio rerio
Source: FishEnrichr library Phenotype GeneRIF
Set type: genes linked to the term through PubMed papers that mention both

Genes (11):
arhgap18, six3a, nrarpb, ihhb, ihha, nrarpa, lama1, ptch2, sox4a, cdon, zic2a

Gene list: optic stalk
